Gene list: MP_ABNORMAL_ALVEOLAR_MACROPHAGE_MORPHOLOGY
Species: Mus musculus
Database: MSigDB 2026.2.Mm, Mammalian Phenotype Ontology
Description: any structural anomaly of the round, granular, mononuclear phagocytes found in the alveoli of the lungs which ingest small inhaled particles resulting in degradation and presentation of the antigen to immunocompetent cells
Exact source: MP:0008245

Members (15):
Golga2, Hck, Adgrf5, Csf2, Csf2ra, Npc2, Lyz2, Hoxa5, 1700016L21Rik, Cmklr1, Sftpd, Npc1, Lipa, Cftr, Il36g
